# Ebola virus - Mayinga, Zaire, 1976 VP35 (gene: VP35)

Organism: Homo sapiens
Source: Enrichr library Virus-Host PPI P-HIPSTer 2020
Set type: human proteins that interact, or are predicted to interact, with a virus or viral protein
Resource: http://phipster.org/

Genes (15):
- YWHAQ (tyrosine 3-monooxygenase/tryptophan 5-monooxygenase activation protein theta)
- SFN (stratifin)
- YWHAB (tyrosine 3-monooxygenase/tryptophan 5-monooxygenase activation protein beta)
- YWHAH (tyrosine 3-monooxygenase/tryptophan 5-monooxygenase activation protein eta)
- SRC (SRC proto-oncogene, non-receptor tyrosine kinase)
- GRB2 (growth factor receptor bound protein 2)
- YWHAE (tyrosine 3-monooxygenase/tryptophan 5-monooxygenase activation protein epsilon)
- STAT1 (signal transducer and activator of transcription 1)
- YWHAG (tyrosine 3-monooxygenase/tryptophan 5-monooxygenase activation protein gamma)
- STAT3 (signal transducer and activator of transcription 3)
- EP300 (EP300 lysine acetyltransferase)
- BRCA1 (BRCA1 DNA repair associated)
- ITGA4 (integrin subunit alpha 4)
- YWHAZ (tyrosine 3-monooxygenase/tryptophan 5-monooxygenase activation protein zeta)
- ATM (ATM serine/threonine kinase)
